Relations of Homo sapiens PMF1 in MSigDB transcription factor motif sets, through Pathway Commons

PMF1 has its expression controlled by CDX2; PITX2; SP1; TAL1; TCF3; VSX1; YY1; ZBTB18; ZHX2.